regulation of systemic arterial blood pressure mediated by a chemical signal
Macaca mulatta, Gene Ontology annotations

The regulation of blood pressure mediated by biochemical signaling: hormonal, autocrine or paracrine.

Identifier: GO:0003044
Synonyms: blood pressure regulation mediated by a chemical signal
Parent terms: is a regulation of systemic arterial blood pressure
Child terms with annotated genes: regulation of systemic arterial blood pressure by hormone (21); regulation of systemic arterial blood pressure by norepinephrine-epinephrine (3)
Aspect: biological process
Evidence codes: IEA electronic annotation

Genes annotated directly (1):
- SLC2A5 (solute carrier family 2 member 5): involved in, IEA

Further genes annotated to more specific terms (24):
- AGT (angiotensinogen)
- ADRB1 (adrenoceptor beta 1)
- MME (membrane metalloendopeptidase)
- PREP (prolyl endopeptidase)
- CYP11B2 (cytochrome P450 family 11 subfamily B member 2)
- CPA3 (carboxypeptidase A3)
- ACE (angiotensin I converting enzyme)
- ACE2 (angiotensin converting enzyme 2)
- NOS3 (nitric oxide synthase 3)
- EDN3 (endothelin 3)
- ANPEP (alanyl aminopeptidase, membrane)
- CORIN (corin, serine peptidase)
- EDN1 (endothelin 1)
- ECE1 (endothelin converting enzyme 1)
- ENPEP (glutamyl aminopeptidase)
- ADRB3 (adrenoceptor beta 3)
- SERPINF2 (serpin family F member 2)
- ADRB2 (adrenoceptor beta 2)
- EDN2 (endothelin 2)
- AGTR1 (angiotensin II receptor type 1)
- REN (renin)
- PRCP (prolylcarboxypeptidase)
- ATP6AP2 (ATPase H+ transporting accessory protein 2)
- EDNRB (endothelin receptor type B)
